Gene set: JUN
Species: Homo sapiens
Database: Harmonizome dataset Pathway Commons Protein-Protein Interactions
Description: jun proto-oncogene. This gene is the putative transforming gene of avian sarcoma virus 17. It encodes a protein which is highly similar to the viral protein, and which interacts directly with specific target DNA sequences to regulate gene expression. This gene is intronless and is mapped to 1p32-p31, a chromosomal region involved in both translocations and deletions in human malignancies. [provided by RefSeq, Jul 2008] (NCBI Entrez Gene Database, 3725)
Link: http://www.ncbi.nlm.nih.gov/gene/3725
Set type: interacting protein
Association: protein-protein associations from low-throughput or high-throughput protein-protein interaction data
Measurement: association by data aggregation

Genes (745):
NCOR2, HCFC1, RFX7, DHX58, KRT10, AMPH, CSNK2A1, MTREX, GEMIN5, DENND6B, TYMS, PPP4C, RBMXL1, DPM1, VIM, MCF2L2, NAIP, NCOA1, PTBP1, PDS5B, CSMD2, PADI2, ELF3, KIF12, EDF1,
TRIP4, DYNC1LI1, USP10, TUBB6, RPL6, B2M, CENPV, RUNX1, RAD50, H1-1, MACF1, EN1, NACA, NPC1L1, NEDD4, RPL14, BAHCC1, KAT7, RPS27, UBA1, CDKN1A, JAG1, SUMO2, MAP3K1, BUB1,
CREB5, PPP2R3B, TMPO, BTG1, LSM12, CDC42, SGO2, RNF187, MYC, PRKD1, CCT4, CHL1, GRIP1, RAG1, PRKDC, LCK, MTRF1, CEBPG, KARS1, ATF3, SLC25A10, RPS4X, TRAK1, BACH2, SNRPF,
PTMA, ABCA1, PTK2B, PRDX3, MDM2, PRR11, ITGAL, MUC3A, TCF4, S100A7, CDK3, MAPK11, KRT14, RPS23, PIN1, ERBIN, DDX24, CKAP4, ABL1, NAT14, DAZAP1, NTRK3, FGR, TUBA1A, KRT81,
CNTN5, NCOA6, NKD1, EHHADH, PRRC2A, JUND, PPP2R2B, MIB1, VAV1, USP48, VRK1, MAP7D1, MCCC1, HOXC8, AGK, CCM2L, DUSP15, SERPINH1, ASCC1, MRPL12, PRDX1, SMYD4, ZC3H7B, HSPA8, RABEP1,
HADHB, RPL7A, DBP, PSMD2, RBM10, PCMT1, CCT2, FYN, RPS6KA2, CDC26, BATF3, RPL18A, PPP2CA, H2BC14, DDX21, DAB2, SAMD9L, GGA1, VDR, TBL2, TUBB3, UQCRFS1, NCOA2, KANK2, FOS,
IRS4, PHOX2A, HNRNPF, STAT1, SMAD2, AR, ARID5B, PC, CASP9, KRT16, TNS2, PITX2, TP53RK, HDAC1, SARS1, ACTB, ARFGAP1, DIP2B, SMAD4, CTR9, NME2, TEX2, MRTFA, H1-4, KMT2C,
PRPF40A, SNRK, HSPD1, TENM2, BLK, ANLN, GTF2F1, YAF2, MAPK7, RRM1, YWHAH, BICRA, ADNP, CHAF1B, ATP5F1C, BAG2, OPHN1, CCT7, SMC6, TNPO1, OGT, MAPK10, ATF2, SPIB, LRP1B,
KIF20B, NECAP1, SNX19, RIMS2, RBFOX2, CEP55, CLSTN1, H3-3A, PDLIM4, LYN, C1QBP, RPS11, TPM1, NR3C1, SBNO2, CEP170, NR5A1, IMMT, FN1, RELA, TCF7L2, DDX47, MRGBP, RPS8, IL1B,
RACK1, XYLT1, KRT9, MAP2K4, KDM2B, USP9X, MAPK14, JDP2, KRT85, RPL23, MAPK1, SDHA, MAP7, CORO7, DACT1, SDF4, FAF2, ZFHX3, PSMC1, HHEX, FZD10, MCM4, ASCC3, KRT1, FOSB,
BBS7, ACTC1, COPS5, PABPC1, BPTF, GPS1, RPS6KA3, MAST4, WDFY3, NFATC2, MAPK8, NOTCH1, CFAP91, PML, STAT6, HOXB5, SOX8, SUMO4, SMARCD3, MAGEB10, TOP2A, MFHAS1, ATP6V1D, CSNK2A2, SMARCA5,
TMEM131L, KRT6A, CXCL10, PKM, CREB1, DDX17, RPS2, ELAVL1, SS18, HLF, DIRAS2, USP36, TMPRSS11A, BTK, PHF20, MYOD1, MUC1, KHSRP, ATF7, PACS1, CREBBP, MAPK3, ABCB1, NOMO2, GTF3C4,
SKI, GTF2E2, EPHB4, SLC1A2, AHNAK, RPLP1, ITPK1, COPS4, AIFM2, CLEC11A, RPS21, DUSP1, FBXL12, MAP3K5, APP, LOX, EXOSC1, MBD3, AP4B1, TTK, HSPA1B, DNAH8, TRMT13, DDX51, DYNLRB1,
KRT32, NFE2L2, PFDN2, DSP, CSK, IQGAP1, CDC42EP1, PREX2, DSG1, TAF1, PPP3CB, BRCA1, LBX2, DENND3, EEF1B2, NUP98, LPAR2, TRRAP, PPA2, TRAF2, MUC5AC, MAFG, SERBP1, FOSL1, ADAMTS20,
TSC22D3, COPS6, H2AC4, INSM1, EEF1A2, GAD1, SIRT1, MOK, PCBP2, CFL1, QPCTL, LIMS1, MAPRE3, CREB3, MAPKAPK5, KRT78, DHX9, PRG4, SOX10, SP1, CROCC, RRP1B, CD3E, TGIF1, PRKAR1B,
ZNF541, POU2F1, MAPK13, HERC1, HSPA9, CDV3, HIF1A, DDIT3, CHD3, TUBA4A, MTA3, KRT31, CAD, SNRPD2, TNR, HNRNPH1, HNRNPM, OTUD4, RECQL, HNF4A, TSG101, TPH1, POU1F1, LPAR3, PDHA2,
FZR1, ATM, GATA2, SUMO1, RUNX2, CD8A, SKA2, CBFB, ACACB, ATXN2L, FCER1A, HNRNPK, CSNK2B, FASTKD1, HNRNPA2B1, SMC4, KRT33B, IGHE, HLA-A, TOP1, CEBPE, CLINT1, UBA52, TRPM1, MIDEAS,
NRDC, CCT3, RB1, MAPK9, MAPK15, IL16, KPNA2, NELFB, UBE2I, SYK, TRIM28, YY1, COP1, AP1G1, JUNB, MCCC2, SUCLG1, ALB, RPL4, RPL12, CD8B, MAP3K7, SRC, PAK2, NUFIP2,
HIRA, MS4A2, SMAD3, ZNF106, BATF, PLEKHH1, LGALS7B, CNOT11, CYBA, PLA2G4A, ILK, TNFRSF18, NCOA3, UBB, RBM7, NFE2L1, NRIP1, FCER1G, MKI67, MAPK12, ELFN1, MAFK, HOXA10, ABRA, PPP2R2D,
AGPAT1, MYL6, ZNF740, FBXW7, SPI1, ATP5PO, RECQL4, KRT6B, BCL6, NPR1, FAM117B, FLNA, PCCB, CREBZF, PIAS2, HSPB1, RPL17, TUBB4B, EPAS1, PSD4, GSK3B, TUBA1B, MYO1D, MYO18A, KRT5,
FOSL2, YWHAE, RBM25, MAP1A, CD247, SKA1, PLOD2, ATF4, ELOF1, CCT8, PPP2R1A, SH3RF1, PHF6, KLF10, TPP1, COPS8, POLG, CNOT4, EEF1A1, HCK, PALD1, MECOM, CPSF2, TCF20, TXN,
S100A9, CAPZB, CALM1, CAPZA1, EPC1, MATR3, HCFC2, FERMT3, RAB11FIP5, RPLP2, POLR3A, KPNB1, CEBPA, SDC4, ANXA2, CD3D, SKA3, DDX6, TRAP1, CDCA4, SHE, RALGAPA1, EP400, XKRX, ARRB1,
YES1, HSD17B4, ALPK3, MAGI1, GFPT1, NAV3, ELK1, KIAA0319, SACS, TAF4, SIPA1L3, ETS1, UBTF, APLP2, RPL30, HNRNPC, STAT3, RBFA, TAF2, HDGF, RBM39, SETX, COPS3, HDAC9, RPS27L,
RPL11, ESR1, ACACA, RPP30, ATF1, PIAS1, ETS2, CDH1, SIK2, RPS27A, DCD, PRSS1, MRPS27, PPP2R1B, HSP90AA1, FANCM, SHANK2, GPR158, ZC3H18, CALD1, PLK3, GTF2B, NEFM, MAP2K7, FRMD6,
UXT, RPRD2, MFAP1, LCN12, HNRNPU, SDC3, MMP16, NFYA, R3HCC1, KALRN, MAF, GTF2F2, CCT5, RPS6KA6, KMT2A, HDAC3, ZC3HAV1, ZBTB18, NPTX2, KCNG3, ZCCHC8, MYBBP1A, IGF2BP2, SQOR, SUGP2,
MAPK6, UBC, BRWD1, BRD10, SUMO3, AHNAK2, ETV6, ERP44, PCCA, MAX, NFIL3, ECH1, ST6GALNAC6, RPS16, SERTAD4, WIPF1, MED12L, PRDX4, LGALS1, SDC1, TPM2, SMARCD1, MTA1, YBX1, CTBP1,
FRMPD4, GABRR1, HMGA1, EGR1, BCL3, CACNA1G, TDG, RPL21, ZZEF1, ZNF586, IRAK1, DNAJB12, CD3G, HNRNPL, ERG, LUZP1, ARG1, TUBB, POP4, TUFM, DDX3X, RPLP0, GOPC, CALCOCO2, EP300,
PPIP5K2, HOXA9, CDK5RAP2, CSF1, OBSCN, ITCH, PPP2CB, SMTN, GRPEL1, LPAR1, RPS6KA1, MAZ, TCP1, MATN4, SYNE1, JUP, MAFB, HOOK2, CYP2U1, CITED1, BATF2, CAVIN3, HK1, IKBKB, CREM,
SPATA31H1, TRABD2A, RPS14, KRT2, PSMA3, H2AZ1, DAZ1, AJAP1, TBP, ZNF354B, RPL24, M6PR, RPL19, SNAPC5, STRN4, CCT6A, DACH1, S100A8, ETV3, C4A, MCM5, ZNF703, STAT4, NCOR1, ASCC2,
RPL26L1, SDC2, MRPL14, PGD, COPS2, COPS7A, JMY, FOXC2, TCL1A, ARID4B, RAN, SLC4A8, HSPA5, SEC11C, MCTP2, RPS6, ABCA9, ZBTB40, SUCLG2, PLEKHO1
